# mitogen-activated protein kinase binding (GO:0051019)

Organism: Caenorhabditis elegans
Source: WormEnrichr library GO Molecular Function AutoRIF Predicted zscore
Set type: genes predicted for the term from their co-expression with genes already linked to it

Genes (200):
saeg-1, abts-3, egl-30, slo-1, nhr-14, lgc-39, qui-1, wdr-62, deb-1, frm-3, H10E21.5, unc-13, unc-83, jac-1, hda-4, pqn-18, lin-59, nhr-3, pac-1, gid-2, unc-53, unc-1, F46G10.2, M02E1.1, T12A7.2,
W06H8.6, klc-2, nhr-88, nhr-45, unc-9, dyn-1, dnbp-1, ceh-18, DH11.5, unc-68, Y54G2A.26, rig-3, rpm-1, F54E4.3, toe-4, klp-4, Y64G10A.7, lec-3, pes-4, tpa-1, sma-9, unc-73, C14A4.12, F42C5.9, K05F1.6,
W03G11.4, frm-7, R06C1.6, F54D1.6, frm-1, dip-2, nep-26, F28C1.3, dep-1, aex-3, unc-44, olrn-1, B0198.3, fbxl-1, F43B10.1, tub-2, unc-49, pde-4, F32B5.7, adm-2, nfki-1, F10E7.9, rbf-1, clip-1, tom-1,
bar-1, F26F12.3, zfp-1, lin-2, camt-1, exc-7, K09F5.6, jip-1, sup-37, fln-2, T23F2.2, kin-36, ckr-2, unc-10, C26D10.6, shn-1, tax-6, rpy-1, unc-43, egl-10, mlk-1, miz-1, nep-11, nep-21, nhr-1,
tps-1, syx-2, C34F6.10, C11E4.6, ccb-1, T28D6.4, nlr-1, dyc-1, egl-2, plc-1, Y43F8C.3, kin-1, max-1, F21D12.3, clp-4, zoo-1, wdfy-3, fmil-1, par-1, unc-18, ncr-1, gpcp-1, egl-44, F33G12.6, egl-19,
unc-79, bam-2, egl-15, Y97E10AR.1, dlk-1, gfrl-1, acy-3, nrx-1, kcc-2, F28E10.1, egl-8, pitp-1, atgp-1, acy-1, rbc-1, hif-1, R05G6.10, unc-2, unc-70, kin-29, lin-18, gpb-1, che-3, daf-5, vhp-1,
nlg-1, mef-2, pry-1, lev-10, F21C10.3, cpna-5, lin-14, zfh-2, ZC190.4, unc-36, ccch-1, unc-82, plx-2, sem-4, unc-16, syd-1, sipa-1, mpz-1, inx-1, mnk-1, T13H5.1, pdfr-1, dgk-1, unc-14, unc-80,
unc-103, pkc-1, gbb-1, rig-1, mig-39, hlh-30, ptp-1, jph-1, K02A6.3, unc-41, cest-26, ptp-3, spv-1, exc-5, jnk-1, rgs-6, bug-1, lim-9, kin-2, unc-64, ZC443.3, C29H12.6, soc-2, sad-1, pef-1
